ZC3H18 (Homo sapiens): relations recorded in curated interaction databases (part 1 of 2)

ZC3H18 interacts with ABCF2 (BioGRID) [PMID 29298432]; ABT1 (BioGRID) [PMID 29298432, 33961781]; ACIN1 (BioGRID) [PMID 26344197, 29298432]; ACTG1 (IntAct/BioGRID) [PMID 29298432]; ACTL6A (BioGRID) [PMID 29298432]; ADAR (BioGRID) [PMID 29298432]; ADARB2 (BioGRID) [PMID 29298432]; AIFM1 (BioGRID) [PMID 29298432]; AIMP1 (BioGRID) [PMID 29298432]; AKAP17A (BioGRID) [PMID 33961781]; AKAP8L (BioGRID) [PMID 29298432]; ALDOA (BioGRID) [PMID 29298432]; ALYREF (IntAct/BioGRID) [PMID 29298432]; ANLN (BioGRID) [PMID 31586073]; ANXA2 (BioGRID) [PMID 29298432]; AP2M1 (BioGRID) [PMID 29298432]; APOBEC3F (IntAct/BioGRID) [PMID 28514442, 33961781]; AQR (IntAct/BioGRID) [PMID 28514442, 29298432, 33961781]; ARG1 (BioGRID) [PMID 29298432]; ARGLU1 (BioGRID) [PMID 29298432]; ARL6IP4 (BioGRID) [PMID 29298432]; ASPH (BioGRID) [PMID 29298432]; ATAD3A (BioGRID) [PMID 29298432]; ATF1 (BioGRID) [PMID 29298432, 29884807, 35271311]; ATP5F1A (BioGRID) [PMID 29298432].
ZC3H18 interacts with ATP5F1B (BioGRID) [PMID 29298432]; ATP5ME (BioGRID) [PMID 29298432]; ATP5PO (BioGRID) [PMID 29298432]; AZGP1 (BioGRID) [PMID 29298432]; B2M (IntAct) [PMID 28169297]; BCAS2 (BioGRID) [PMID 29298432]; BCLAF1 (IntAct/BioGRID) [PMID 29298432]; BCOR (IntAct/BioGRID) [PMID 27505670]; BLMH (BioGRID) [PMID 29298432]; BMI1 (IntAct) [PMID 34316702]; BMS1 (BioGRID) [PMID 29298432]; BOLA2 (BioGRID) [PMID 29298432]; BOLA2B (BioGRID) [PMID 29298432]; BOP1 (BioGRID) [PMID 29298432]; BRD1 (BioGRID) [PMID 31753913]; BRD4 (BioGRID) [PMID 26344197, 30554943, 32416067]; BRI3BP (BioGRID) [PMID 29298432]; BRIX1 (IntAct/BioGRID) [PMID 29298432]; BUB3 (BioGRID) [PMID 29298432]; BUD13 (BioGRID) [PMID 29298432]; BUD31 (BioGRID) [PMID 22939629]; BYSL (BioGRID) [PMID 29298432]; C1D (BioGRID) [PMID 29298432]; C1QBP (BioGRID) [PMID 29298432]; C1orf35 (BioGRID) [PMID 29298432].
ZC3H18 interacts with C7orf50 (BioGRID) [PMID 29298432]; C8orf33 (BioGRID) [PMID 29298432]; CALML5 (BioGRID) [PMID 29298432]; CAMK2G (BioGRID) [PMID 29298432]; CAMKV (IntAct/BioGRID) [PMID 28514442, 32707033, 33961781]; CARNMT1 (IntAct/BioGRID) [PMID 26186194, 28514442, 33961781]; CBLL1 (BioGRID) [PMID 29298432]; CCDC12 (BioGRID) [PMID 29298432]; CCDC137 (BioGRID) [PMID 29298432]; CCDC70 (BioGRID) [PMID 33961781]; CCDC86 (BioGRID) [PMID 29298432]; CCNA2 (IntAct/BioGRID) [PMID 26496610]; CCT3 (BioGRID) [PMID 29298432]; CCT4 (BioGRID) [PMID 29298432]; CCT6A (BioGRID) [PMID 29298432]; CCT7 (BioGRID) [PMID 29298432]; CCT8 (BioGRID) [PMID 29298432]; CD2BP2 (BioGRID) [PMID 29298432]; CDC40 (IntAct/BioGRID) [PMID 28514442, 29298432, 33961781]; CDC42 (BioGRID) [PMID 29298432]; CDC5L (BioGRID) [PMID 22939629, 29298432, 29395067]; CDC73 (BioGRID) [PMID 29298432]; CDK1 (BioGRID) [PMID 29298432]; CDK11A (IntAct/BioGRID) [PMID 32707033]; CDK12 (BioGRID) [PMID 29298432].
ZC3H18 interacts with CDKN2A (BioGRID) [PMID 29298432]; CEBPZ (BioGRID) [PMID 29298432]; CFAP20 (BioGRID) [PMID 29298432]; CFL1 (BioGRID) [PMID 29298432]; CFTR (IntAct) [PMID 26618866]; CHD3 (BioGRID) [PMID 28977666]; CHD4 (BioGRID) [PMID 28977666, 29298432, 32744500]; CHMP4B (BioGRID) [PMID 31586073]; CHTOP (IntAct/BioGRID) [PMID 29298432]; CIRBP (BioGRID) [PMID 29298432]; CKAP4 (BioGRID) [PMID 29298432]; CKB (BioGRID) [PMID 29298432]; CLK1 (IntAct/BioGRID) [PMID 26167880, 28514442, 33961781]; CLK2 (IntAct/BioGRID) [PMID 28514442, 33961781]; CLK3 (IntAct/BioGRID) [PMID 28514442, 29298432, 33961781]; CLK4 (IntAct/BioGRID) [PMID 28514442, 33961781]; CMSS1 (BioGRID) [PMID 29298432]; COIL (BioGRID) [PMID 34079125]; COPE (BioGRID) [PMID 29298432]; CPNE3 (BioGRID) [PMID 29298432]; CPSF1 (BioGRID) [PMID 29298432, 29395067]; CPSF4 (IntAct/BioGRID) [PMID 28514442, 29298432, 33961781]; CPSF6 (BioGRID) [PMID 35271311]; CRACD (BioGRID) [PMID 29298432]; CREB3L3 (BioGRID) [PMID 33961781].
ZC3H18 interacts with CRNKL1 (IntAct/BioGRID) [PMID 28514442, 29298432, 33961781]; CRY1 (IntAct) [PMID 23133559]; CSNK1A1 (BioGRID) [PMID 29298432]; CSNK1E (BioGRID) [PMID 29298432]; CSNK1G2 (IntAct/BioGRID) [PMID 32707033]; CSNK2A1 (IntAct/BioGRID) [PMID 29298432, 32707033, 35271311]; CSNK2A2 (IntAct/BioGRID) [PMID 23455922, 29298432, 32707033]; CSNK2B (BioGRID) [PMID 29298432]; CTCF (IntAct/BioGRID) [PMID 34591612]; CTNNBL1 (BioGRID) [PMID 29298432]; CTR9 (IntAct/BioGRID) [PMID 28514442, 29298432]; CUL3 (IntAct/BioGRID) [PMID 21145461, 35563538]; CUL7 (BioGRID) [PMID 31343991]; CWC15 (BioGRID) [PMID 29298432]; CWC22 (BioGRID) [PMID 29298432]; DAP3 (BioGRID) [PMID 29298432]; DARS1 (BioGRID) [PMID 29298432]; DAXX (BioGRID) [PMID 33961781]; DCD (BioGRID) [PMID 29298432]; DDOST (BioGRID) [PMID 29298432]; DDX10 (BioGRID) [PMID 29298432]; DDX17 (BioGRID) [PMID 29298432]; DDX18 (BioGRID) [PMID 29298432]; DDX21 (IntAct/BioGRID) [PMID 29298432, 35271311]; DDX23 (BioGRID) [PMID 29298432, 34079125].
ZC3H18 interacts with DDX24 (BioGRID) [PMID 29298432]; DDX27 (BioGRID) [PMID 29298432]; DDX41 (BioGRID) [PMID 29298432]; DDX46 (BioGRID) [PMID 29298432]; DDX47 (BioGRID) [PMID 29298432]; DDX5 (IntAct/BioGRID) [PMID 29298432]; DDX50 (BioGRID) [PMID 29298432]; DDX51 (BioGRID) [PMID 29298432]; DDX52 (BioGRID) [PMID 29298432]; DDX54 (BioGRID) [PMID 29298432]; DDX55 (BioGRID) [PMID 29298432]; DDX56 (BioGRID) [PMID 29298432]; DEK (BioGRID) [PMID 29298432]; DHX15 (BioGRID) [PMID 29298432]; DHX30 (BioGRID) [PMID 29298432]; DHX35 (IntAct/BioGRID) [PMID 28514442, 29298432, 33961781]; DHX40 (BioGRID) [PMID 34079125]; DHX8 (BioGRID) [PMID 34079125]; DHX9 (IntAct/BioGRID) [PMID 29298432, 30021884]; DIMT1 (BioGRID) [PMID 29298432]; DKC1 (BioGRID) [PMID 29298432]; DNAJA3 (BioGRID) [PMID 29298432]; DOT1L (BioGRID) [PMID 35850772]; DPM1 (BioGRID) [PMID 29298432]; DSC1 (BioGRID) [PMID 29298432].
ZC3H18 interacts with DSG1 (BioGRID) [PMID 29298432]; DSP (BioGRID) [PMID 29298432]; DYNLL1 (BioGRID) [PMID 29298432]; DYNLL2 (BioGRID) [PMID 29298432]; DYRK2 (IntAct/BioGRID) [PMID 32707033]; EBNA1BP2 (IntAct/BioGRID) [PMID 29298432]; EEF1A1 (BioGRID) [PMID 29298432]; EEF1E1 (BioGRID) [PMID 29298432]; EEF2 (BioGRID) [PMID 29298432]; EFTUD2 (IntAct/BioGRID) [PMID 28515276, 29298432]; EIF2AK2 (BioGRID) [PMID 29298432]; EIF2S1 (BioGRID) [PMID 29298432]; EIF2S2 (BioGRID) [PMID 29298432]; EIF2S3 (BioGRID) [PMID 29298432]; EIF3A (BioGRID) [PMID 29298432]; EIF3B (BioGRID) [PMID 29298432]; EIF3C (BioGRID) [PMID 29298432]; EIF3D (BioGRID) [PMID 29298432]; EIF3G (BioGRID) [PMID 29298432]; EIF3I (BioGRID) [PMID 29298432]; EIF4A3 (IntAct/BioGRID) [PMID 29298432]; EIF6 (BioGRID) [PMID 29298432]; ELAVL1 (IntAct/BioGRID) [PMID 29298432]; ELAVL2 (IntAct/BioGRID) [PMID 28514442, 33961781]; ELOC (BioGRID) [PMID 29298432].
ZC3H18 interacts with EMD (BioGRID) [PMID 29298432]; EMG1 (BioGRID) [PMID 29298432]; ENO1 (BioGRID) [PMID 29298432]; ENY2 (BioGRID) [PMID 29298432]; EPB41L1 (BioGRID) [PMID 33961781]; EPB41L2 (BioGRID) [PMID 33961781]; EPB41L3 (IntAct/BioGRID) [PMID 24366813, 33961781]; EPRS1 (BioGRID) [PMID 29298432]; ERH (IntAct/BioGRID) [PMID 29298432]; ERMAP (IntAct/BioGRID) [PMID 28514442, 33961781]; ESR2 (IntAct/BioGRID) [PMID 21182203, 29509190]; EWSR1 (BioGRID) [PMID 29298432]; EXOSC1 (BioGRID) [PMID 29298432]; EXOSC10 (IntAct/BioGRID) [PMID 28514442, 29298432, 33961781]; EXOSC2 (BioGRID) [PMID 29298432]; EXOSC3 (BioGRID) [PMID 29298432]; EXOSC4 (BioGRID) [PMID 29298432, 33961781]; EXOSC5 (BioGRID) [PMID 29298432]; EXOSC6 (BioGRID) [PMID 29298432]; EXOSC7 (BioGRID) [PMID 29298432]; EXOSC8 (BioGRID) [PMID 29298432]; EXOSC9 (BioGRID) [PMID 29298432]; EZH2 (BioGRID) [PMID 27634302]; FABP5 (BioGRID) [PMID 29298432]; FAM98A (BioGRID) [PMID 29298432].
ZC3H18 interacts with FARSA (BioGRID) [PMID 29298432]; FARSB (BioGRID) [PMID 29298432]; FAU (IntAct/BioGRID) [PMID 29298432]; FBL (IntAct/BioGRID) [PMID 29298432]; FBLL1 (BioGRID) [PMID 29298432]; FBXW11 (BioGRID) [PMID 25900982]; FERMT3 (IntAct/BioGRID) [PMID 26496610]; FGF11 (BioGRID) [PMID 28027390]; FGFBP1 (BioGRID) [PMID 33961781]; FIP1L1 (IntAct/BioGRID) [PMID 28514442, 29298432, 33961781]; FNBP4 (IntAct/BioGRID) [PMID 28514442, 29298432, 33961781]; FTSJ3 (BioGRID) [PMID 29298432]; FUBP3 (BioGRID) [PMID 29298432]; FUS (BioGRID) [PMID 29298432, 29884807, 35271311]; FXR2 (BioGRID) [PMID 29298432]; FYTTD1 (BioGRID) [PMID 29298432]; FZR1 (BioGRID) [PMID 33306668]; G3BP1 (BioGRID) [PMID 29298432]; GAPDH (BioGRID) [PMID 29298432]; GAR1 (BioGRID) [PMID 29298432]; GEMIN2 (BioGRID) [PMID 29298432]; GEMIN7 (BioGRID) [PMID 29298432]; GNL2 (BioGRID) [PMID 29298432]; GNL3 (BioGRID) [PMID 29298432]; GPATCH4 (BioGRID) [PMID 29298432].
ZC3H18 interacts with GSPT2 (IntAct/BioGRID) [PMID 28514442, 33961781]; GTF2I (BioGRID) [PMID 29298432]; GTPBP4 (BioGRID) [PMID 29298432]; H1-0 (BioGRID) [PMID 29298432]; H1-10 (IntAct/BioGRID) [PMID 29298432]; H1-2 (IntAct/BioGRID) [PMID 29298432]; H1-3 (BioGRID) [PMID 29298432]; H1-4 (IntAct/BioGRID) [PMID 29298432]; H2AC21 (IntAct/BioGRID) [PMID 29298432]; H2AC7 (IntAct/BioGRID) [PMID 29298432]; H2AX (IntAct/BioGRID) [PMID 29298432]; H2AZ1 (IntAct/BioGRID) [PMID 29298432]; H2BC21 (IntAct/BioGRID) [PMID 29298432]; H2BC3 (BioGRID) [PMID 27248496]; H2BC5 (IntAct/BioGRID) [PMID 29298432]; H2BW1 (BioGRID) [PMID 33961781]; H3C1 (BioGRID) [PMID 36089195]; H3C10 (BioGRID) [PMID 36089195]; H3C11 (BioGRID) [PMID 36089195]; H3C12 (BioGRID) [PMID 36089195]; H3C13 (IntAct/BioGRID) [PMID 29298432]; H3C14 (IntAct/BioGRID) [PMID 29298432]; H3C15 (IntAct/BioGRID) [PMID 29298432]; H3C2 (BioGRID) [PMID 36089195]; H3C3 (BioGRID) [PMID 36089195].
ZC3H18 interacts with H3C4 (BioGRID) [PMID 36089195]; H3C6 (BioGRID) [PMID 36089195]; H3C7 (BioGRID) [PMID 36089195]; H3C8 (BioGRID) [PMID 36089195]; H4C1 (IntAct/BioGRID) [PMID 29298432, 30804502]; H4C11 (IntAct/BioGRID) [PMID 29298432, 30804502]; H4C12 (IntAct/BioGRID) [PMID 29298432, 30804502]; H4C13 (IntAct/BioGRID) [PMID 29298432, 30804502]; H4C14 (IntAct/BioGRID) [PMID 29298432, 30804502]; H4C15 (IntAct/BioGRID) [PMID 29298432, 30804502]; H4C16 (IntAct/BioGRID) [PMID 29298432, 30804502]; H4C2 (IntAct/BioGRID) [PMID 29298432, 30804502]; H4C3 (IntAct/BioGRID) [PMID 29298432, 30804502]; H4C4 (IntAct/BioGRID) [PMID 29298432, 30804502]; H4C5 (IntAct/BioGRID) [PMID 29298432, 30804502]; H4C6 (IntAct/BioGRID) [PMID 29298432, 30804502]; H4C8 (IntAct/BioGRID) [PMID 29298432, 30804502]; H4C9 (IntAct/BioGRID) [PMID 29298432, 30804502]; HACD3 (BioGRID) [PMID 29298432]; HDAC2 (BioGRID) [PMID 29298432]; HEATR1 (BioGRID) [PMID 29298432]; HIGD1A (BioGRID) [PMID 29298432]; HIP1R (BioGRID) [PMID 29298432]; HMGA1 (BioGRID) [PMID 29298432]; HMGB1 (IntAct/BioGRID) [PMID 29721183].
ZC3H18 interacts with HMGN1 (BioGRID) [PMID 29298432]; HMGN2 (BioGRID) [PMID 29298432]; HNRNPA0 (IntAct/BioGRID) [PMID 29298432]; HNRNPA1 (IntAct/BioGRID) [PMID 29298432]; HNRNPA2B1 (IntAct/BioGRID) [PMID 29298432]; HNRNPA3 (IntAct/BioGRID) [PMID 29298432]; HNRNPAB (IntAct/BioGRID) [PMID 29298432]; HNRNPC (IntAct/BioGRID) [PMID 22939629, 29298432]; HNRNPD (IntAct/BioGRID) [PMID 29298432]; HNRNPF (BioGRID) [PMID 29298432]; HNRNPH1 (BioGRID) [PMID 29298432]; HNRNPH3 (BioGRID) [PMID 29298432]; HNRNPK (IntAct/BioGRID) [PMID 29298432]; HNRNPL (BioGRID) [PMID 29298432]; HNRNPM (IntAct/BioGRID) [PMID 29298432]; HNRNPR (BioGRID) [PMID 29298432]; HNRNPU (IntAct/BioGRID) [PMID 22939629, 29298432]; HNRNPUL1 (BioGRID) [PMID 29298432]; HNRNPUL2 (BioGRID) [PMID 29298432]; HP1BP3 (BioGRID) [PMID 22939629, 29298432]; HSP90AA1 (BioGRID) [PMID 29298432]; HSP90AB1 (BioGRID) [PMID 29298432]; HSP90B1 (BioGRID) [PMID 29298432]; HSPA1A (BioGRID) [PMID 29298432]; HSPA1B (BioGRID) [PMID 29298432].
ZC3H18 interacts with HSPA5 (BioGRID) [PMID 29298432]; HSPA6 (BioGRID) [PMID 29298432]; HSPA7 (BioGRID) [PMID 29298432]; HSPA8 (BioGRID) [PMID 29298432, 32687490]; HSPA9 (BioGRID) [PMID 29298432]; HSPB1 (BioGRID) [PMID 29298432]; HSPD1 (BioGRID) [PMID 29298432]; HSPE1 (BioGRID) [PMID 29298432]; IARS1 (BioGRID) [PMID 29298432]; IGF2BP1 (BioGRID) [PMID 29298432]; IGF2BP2 (BioGRID) [PMID 29298432]; IGF2BP3 (BioGRID) [PMID 29298432]; IK (BioGRID) [PMID 29298432]; ILF2 (BioGRID) [PMID 29298432]; ILF3 (IntAct/BioGRID) [PMID 29298432]; IQGAP1 (BioGRID) [PMID 29298432]; IQGAP2 (BioGRID) [PMID 29298432]; IRS4 (BioGRID) [PMID 29298432]; ISG20L2 (BioGRID) [PMID 29298432]; ISY1 (IntAct/BioGRID) [PMID 28514442, 29298432]; JPH4 (IntAct/BioGRID) [PMID 28514442, 33961781]; KARS1 (BioGRID) [PMID 29298432]; KEAP1 (IntAct/BioGRID) [PMID 28514442, 33961781]; KHDRBS3 (BioGRID) [PMID 29298432]; KHSRP (BioGRID) [PMID 29298432].
ZC3H18 interacts with KIF14 (BioGRID) [PMID 31586073]; KIF20A (BioGRID) [PMID 31586073]; KIF23 (BioGRID) [PMID 31586073]; KLHDC10 (BioGRID) [PMID 29298432]; KNOP1 (BioGRID) [PMID 29298432]; KPLCE (BioGRID) [PMID 29298432]; KPNA2 (BioGRID) [PMID 29298432]; KPNA3 (BioGRID) [PMID 29298432]; KPRP (BioGRID) [PMID 29298432]; KRI1 (BioGRID) [PMID 29298432]; KRR1 (BioGRID) [PMID 29298432]; LARP1 (BioGRID) [PMID 29298432]; LARS1 (BioGRID) [PMID 29298432]; LBR (BioGRID) [PMID 29298432]; LDHA (BioGRID) [PMID 29298432]; LDHB (BioGRID) [PMID 29298432]; LENG8 (BioGRID) [PMID 29298432]; LEO1 (BioGRID) [PMID 26344197]; LGALS3BP (BioGRID) [PMID 29298432]; LGR4 (BioGRID) [PMID 24639526]; LIN28B (BioGRID) [PMID 29298432]; LLPH (BioGRID) [PMID 29298432]; LMNA (BioGRID) [PMID 29298432]; LMNB1 (BioGRID) [PMID 29298432, 35271311]; LMNB2 (BioGRID) [PMID 29298432].
ZC3H18 interacts with LRRC59 (BioGRID) [PMID 29298432]; LSM14A (BioGRID) [PMID 29298432]; LSM14B (BioGRID) [PMID 29298432]; LSM2 (BioGRID) [PMID 29298432]; LSM3 (BioGRID) [PMID 29298432]; LSM4 (BioGRID) [PMID 29298432]; LSM5 (BioGRID) [PMID 29298432]; LSM6 (BioGRID) [PMID 29298432]; LSM7 (BioGRID) [PMID 29298432]; LSM8 (BioGRID) [PMID 29298432]; LUC7L (IntAct/BioGRID) [PMID 26186194, 28514442, 29298432, 33961781]; LUC7L2 (IntAct/BioGRID) [PMID 26186194, 28514442, 29298432, 33961781]; LUC7L3 (BioGRID) [PMID 29298432]; LYAR (BioGRID) [PMID 29298432]; MACROH2A1 (IntAct/BioGRID) [PMID 29298432]; MACROH2A2 (BioGRID) [PMID 29298432]; MAGEB2 (BioGRID) [PMID 33961781]; MAGOH (BioGRID) [PMID 29298432]; MAGOHB (IntAct/BioGRID) [PMID 29298432]; MAP10 (BioGRID) [PMID 33961781]; MAP4 (BioGRID) [PMID 29298432]; MARS1 (BioGRID) [PMID 29298432]; MATR3 (BioGRID) [PMID 29298432]; MBD3 (BioGRID) [PMID 29298432]; MCM7 (IntAct) [PMID 23764002].
ZC3H18 interacts with MDH2 (BioGRID) [PMID 29298432]; MEAF6 (BioGRID) [PMID 29298432]; MEN1 (BioGRID) [PMID 35850772]; MFAP1 (BioGRID) [PMID 29298432]; MIF (BioGRID) [PMID 29298432]; MKRN2 (IntAct/BioGRID) [PMID 28514442, 33961781]; MOV10 (BioGRID) [PMID 22658674, 29298432]; MPHOSPH6 (BioGRID) [PMID 29298432]; MRM3 (BioGRID) [PMID 29298432]; MRPL11 (BioGRID) [PMID 29298432]; MRPL12 (BioGRID) [PMID 29298432]; MRPL14 (BioGRID) [PMID 29298432]; MRPL23 (BioGRID) [PMID 29298432]; MRPL41 (BioGRID) [PMID 29298432]; MRPS15 (IntAct) [PMID 29298432]; MRPS16 (BioGRID) [PMID 29298432]; MRPS17 (BioGRID) [PMID 29298432]; MRPS22 (BioGRID) [PMID 29298432]; MRPS23 (BioGRID) [PMID 29298432]; MRPS26 (BioGRID) [PMID 29298432]; MRPS27 (BioGRID) [PMID 29298432]; MRPS33 (BioGRID) [PMID 29298432]; MRPS5 (BioGRID) [PMID 29298432]; MRTO4 (BioGRID) [PMID 29298432]; MSI1 (BioGRID) [PMID 29298432].
ZC3H18 interacts with MSI2 (BioGRID) [PMID 29298432]; MT-CO2 (BioGRID) [PMID 29298432]; MTDH (BioGRID) [PMID 29298432]; MTPAP (BioGRID) [PMID 29298432]; MTREX (IntAct/BioGRID) [PMID 29298432]; MYBBP1A (BioGRID) [PMID 29298432]; MYC (IntAct/BioGRID) [PMID 21150319, 35013218]; MYCN (BioGRID) [PMID 35013218]; MYEF2 (BioGRID) [PMID 29298432]; MYH10 (BioGRID) [PMID 29298432]; MYH9 (BioGRID) [PMID 29298432]; MYL1 (BioGRID) [PMID 29298432]; MYO1C (BioGRID) [PMID 29298432]; MYO5A (BioGRID) [PMID 29298432]; MZT1 (IntAct/BioGRID) [PMID 26496610]; NACA (BioGRID) [PMID 29298432]; NAP1L1 (BioGRID) [PMID 29298432]; NAT10 (BioGRID) [PMID 29298432]; NCBP1 (IntAct/BioGRID) [PMID 29298432, 32960270, 33961781]; NCBP2 (IntAct/BioGRID) [PMID 26382858, 29298432, 29395067, 32960270]; NCL (IntAct/BioGRID) [PMID 29298432]; NCOA5 (BioGRID) [PMID 29298432]; NCSTN (BioGRID) [PMID 22939629]; NDUFA4 (BioGRID) [PMID 29298432]; NEIL1 (BioGRID) [PMID 33961781].
ZC3H18 interacts with NFKBIL1 (IntAct/BioGRID) [PMID 28514442, 33961781]; NGDN (BioGRID) [PMID 29298432]; NHP2 (BioGRID) [PMID 29298432]; NIFK (BioGRID) [PMID 34079125]; NIP7 (BioGRID) [PMID 29298432]; NIPSNAP1 (BioGRID) [PMID 29298432]; NIPSNAP2 (BioGRID) [PMID 29298432]; NKAP (IntAct/BioGRID) [PMID 28514442, 29298432]; NKRF (BioGRID) [PMID 29298432]; NKTR (IntAct/BioGRID) [PMID 28514442, 33961781]; NME2 (BioGRID) [PMID 29298432]; NME4 (BioGRID) [PMID 29298432]; NMT1 (BioGRID) [PMID 29298432]; NOC2L (BioGRID) [PMID 29298432]; NOC3L (BioGRID) [PMID 29298432]; NOL7 (BioGRID) [PMID 29298432]; NOLC1 (BioGRID) [PMID 29298432]; NONO (IntAct/BioGRID) [PMID 29298432]; NOP14 (BioGRID) [PMID 29298432]; NOP16 (BioGRID) [PMID 29298432]; NOP2 (IntAct/BioGRID) [PMID 29298432]; NOP53 (BioGRID) [PMID 29298432]; NOP56 (BioGRID) [PMID 29298432, 34079125]; NOP58 (BioGRID) [PMID 29298432]; NOVA2 (BioGRID) [PMID 29298432].
ZC3H18 interacts with NPM1 (IntAct/BioGRID) [PMID 29298432]; NPM3 (BioGRID) [PMID 29298432]; NSA2 (BioGRID) [PMID 29298432]; NSMCE1 (BioGRID) [PMID 29298432]; NSMCE3 (BioGRID) [PMID 29298432]; NTRK1 (BioGRID) [PMID 25921289]; NUAK1 (IntAct/BioGRID) [PMID 32707033]; NUDT21 (BioGRID) [PMID 29298432]; NUFIP2 (BioGRID) [PMID 29298432]; NUMA1 (BioGRID) [PMID 26344197]; NUP43 (BioGRID) [PMID 37689310]; NUPR1 (BioGRID) [PMID 32780723]; NXF1 (BioGRID) [PMID 22658674, 29395067]; OSBPL10 (IntAct/BioGRID) [PMID 19615732]; P4HB (BioGRID) [PMID 29298432]; PA2G4 (BioGRID) [PMID 29298432]; PABPC1 (IntAct) [PMID 29298432]; PABPC5 (BioGRID) [PMID 33961781]; PABPN1 (BioGRID) [PMID 29298432]; PAIP1 (BioGRID) [PMID 33961781]; PAK1IP1 (BioGRID) [PMID 29298432]; PALB2 (IntAct) [PMID 29298432]; PARP1 (BioGRID) [PMID 29298432]; PAXBP1 (BioGRID) [PMID 29298432]; PCBP1 (BioGRID) [PMID 29298432].